Organism: Homo sapiens
Source: miEAA, GO Annotations indirect mature

microRNAs (44):
hsa-miR-122-3p hsa-miR-122-5p hsa-miR-1238-3p hsa-miR-1247-3p hsa-miR-1267 hsa-miR-1292-3p hsa-miR-1307-3p hsa-miR-138-1-3p hsa-miR-142-3p hsa-miR-143-5p hsa-miR-1976 hsa-miR-2276-3p hsa-miR-26b-5p hsa-miR-3124-3p hsa-miR-3135b hsa-miR-34b-3p hsa-miR-3622b-5p hsa-miR-3652 hsa-miR-367-5p hsa-miR-4279 hsa-miR-4423-5p hsa-miR-4430 hsa-miR-4438 hsa-miR-4638-5p hsa-miR-4722-3p
hsa-miR-504-3p hsa-miR-5693 hsa-miR-5698 hsa-miR-6499-3p hsa-miR-6501-5p hsa-miR-670-3p hsa-miR-6727-3p hsa-miR-6741-3p hsa-miR-6747-3p hsa-miR-6780a-3p hsa-miR-6789-3p hsa-miR-6812-3p hsa-miR-6843-3p hsa-miR-6848-3p hsa-miR-6881-3p hsa-miR-7111-3p hsa-miR-7151-3p hsa-miR-744-3p hsa-miR-8084

microRNA set: taste receptor activity (GO:0008527)
